primary coenzyme Q10 deficiency 9
Danio rerio, Alliance of Genome Resources disease annotations

A coenzyme Q10 deficiency disease characterized by onset in the first decade of life of cerebellar ataxia associated with cerebellar atrophy that has material basis in mutation homozygous or compound heterozygous in the COQ5 gene on chromosome 12q24.31.

Identifier: DOID:0112138
Synonyms: COQ10D9
Parent terms: is a coenzyme Q10 deficiency disease; is a autosomal recessive disease
Evidence codes: IEA electronic annotation

Associated genes (1):
- coq5 (coenzyme Q5, methyltransferase): implicated via orthology, IEA based on COQ5 (Hsa)
